Organism: Homo sapiens
Source: Human Protein Atlas (part 1 of 3)

Genes (1654):
- LTN1: (group enriched, 1937122.2 Intensity)
- NBEAL1: (group enriched, 992398.9 Intensity)
- DAB2IP: (tissue enhanced, 5175817.2 Intensity)
- SRPX2: (group enriched, 4652392.4 Intensity)
- MYL9: (tissue enhanced, 2385347912.0 Intensity)
- AKT2: (group enriched, 9676189.9 Intensity)
- TM9SF3: (group enriched, 50241029.8 Intensity)
- PADI1: (tissue enriched, 14297.0 Intensity)
- ENTPD1: (tissue enhanced, 45330215.1 Intensity)
- NOC4L: (group enriched, 645320.0 Intensity)
- CASZ1: (tissue enriched, 4999.4 Intensity)
- NAIP: (group enriched, 2802190.7 Intensity)
- SYCP1: (tissue enriched, 469491.2 Intensity)
- GZMK: (group enriched, 692658.8 Intensity)
- TANC1: (tissue enriched, 8678193.2 Intensity)
- GH1: (group enriched, 159000387.5 Intensity)
- PATJ: (group enriched, 14694819.0 Intensity)
- PDE2A: (group enriched, 18258071.2 Intensity)
- CLCN7: (tissue enhanced, 3961659.5 Intensity)
- RBM10: (tissue enhanced, 5296361.7 Intensity)
- MBD5: (tissue enriched, 396300.2 Intensity)
- CABIN1: (group enriched, 1314763.9 Intensity)
- GTF3C2: (tissue enriched, 19298392.4 Intensity)
- PKP3: (tissue enriched, 33131344.9 Intensity)
- TOR1AIP2: (group enriched, 49921289.3 Intensity)
- LCT: (tissue enriched, 94806393.1 Intensity)
- P2RX1: (tissue enriched, 54713.5 Intensity)
- USE1: (tissue enhanced, 19778140.9 Intensity)
- CANT1 (calcium activated nucleotidase 1): (tissue enhanced, 15745012.0 Intensity)
- PPIP5K2: (tissue enhanced, 4445410.7 Intensity)
- GGT1: (group enriched, 30294987.0 Intensity)
- ETFBKMT: (tissue enriched, 1298200.3 Intensity)
- CD226: (group enriched, 496837.2 Intensity)
- VIL1: (tissue enriched, 220078753.4 Intensity)
- GTF3C6: (tissue enhanced, 6072466.9 Intensity)
- COG2: (tissue enhanced, 22642901.1 Intensity)
- NR3C1: (tissue enriched, 69440780.3 Intensity)
- IDS: (tissue enhanced, 71508009.4 Intensity)
- NAT2: (group enriched, 277989.5 Intensity)
- PGC: (group enriched, 537893154.5 Intensity)
- TMEM109: (group enriched, 39456269.9 Intensity)
- MIMS2 (mitochondrial inner membrane structural 2): (tissue enriched, 67051.6 Intensity)
- SLC2A5 (solute carrier family 2 member 5): (group enriched, 1608321.7 Intensity)
- SIRT4: (tissue enriched, 209261.5 Intensity)
- TTC38: (group enriched, 126169959.3 Intensity)
- KLK7: (tissue enhanced, 15374979.3 Intensity)
- VWA1: (tissue enhanced, 86228366.9 Intensity)
- PDXDC1: (group enriched, 307471397.2 Intensity)
- KPRP: (tissue enhanced, 23923738.8 Intensity)
- SHOC1: (tissue enriched, 277705.6 Intensity)
- ERICH1: (tissue enriched, 5114.1 Intensity)
- TRPA1 (transient receptor potential cation channel subfamily A member 1): (tissue enriched, 426726.2 Intensity)
- SMAD1: (group enriched, 52648.2 Intensity)
- AOC1: (group enriched, 8329759.1 Intensity)
- CKMT1B: (group enriched, 507425620.5 Intensity)
- SACK1D: (tissue enriched, 3884951.9 Intensity)
- TRIM35: (group enriched, 1064280.5 Intensity)
- XYLB: (group enriched, 3952437.2 Intensity)
- URM1: (tissue enhanced, 2523937.9 Intensity)
- MAU2: (group enriched, 992477.4 Intensity)
- CGA (glycoprotein hormones, alpha polypeptide): (group enriched, 1696733.4 Intensity)
- KCNH2: (group enriched, 11440.5 Intensity)
- INTS8 (integrator complex subunit 8): (tissue enriched, 2350232.7 Intensity)
- RAD17: (group enriched, 603186.7 Intensity)
- ASAH2: (tissue enriched, 2905634.8 Intensity)
- MEP1A: (tissue enriched, 26615964.0 Intensity)
- REST: (tissue enriched, 9634.6 Intensity)
- TOP3A: (group enriched, 588508.1 Intensity)
- URI1: (group enriched, 5622986.0 Intensity)
- GNB5: (group enriched, 17924892.6 Intensity)
- HLA-C: (group enriched, 7422190.3 Intensity)
- PTGS2: (tissue enriched, 515988.4 Intensity)
- SEC14L1: (tissue enriched, 3830098.2 Intensity)
- TXNIP: (group enriched, 320102.0 Intensity)
- VNN1: (group enriched, 72416299.4 Intensity)
- NHERF4: (group enriched, 208178.6 Intensity)
- RNF170: (tissue enhanced, 3936796.5 Intensity)
- KCNJ13: (tissue enriched, 85067.5 Intensity)
- SGCE: (tissue enhanced, 10667108.2 Intensity)
- KLHDC1: (tissue enriched, 303049.5 Intensity)
- ANO9: (group enriched, 4060736.9 Intensity)
- NCBP3: (tissue enhanced, 15776632.0 Intensity)
- PUM3: (group enriched, 1022579.1 Intensity)
- BUD13: (group enriched, 1261423.6 Intensity)
- KRT12: (tissue enriched, 65564.6 Intensity)
- ANGPTL6: (tissue enriched, 1590299.6 Intensity)
- GALNT7 (polypeptide N-acetylgalactosaminyltransferase 7): (group enriched, 29404361.0 Intensity)
- TSC22D3: (group enriched, 1835888.3 Intensity)
- CALCOCO2: (tissue enhanced, 6308351.4 Intensity)
- HYDIN: (group enriched, 6919540.7 Intensity)
- GPCPD1: (tissue enhanced, 4845613.6 Intensity)
- APAF1: (group enriched, 15741246.2 Intensity)
- MGAM2: (tissue enriched, 3570742.7 Intensity)
- PIK3CD: (group enriched, 12362406.8 Intensity)
- EED: (group enriched, 1305833.7 Intensity)
- SLC29A1: (group enriched, 2728366.6 Intensity)
- TREH: (group enriched, 5428868.9 Intensity)
- KDM3B: (tissue enhanced, 2594753.1 Intensity)
- POLR2C: (tissue enhanced, 22931155.5 Intensity)
- ATF3: (tissue enriched, 29207766.5 Intensity)
- KLHL17: (tissue enriched, 8418.6 Intensity)
- TREX2: (tissue enriched, 11116030.0 Intensity)
- CDK10: (tissue enriched, 690996.3 Intensity)
- GPX2: (group enriched, 7899815.9 Intensity)
- CSGALNACT2: (tissue enriched, 581440.1 Intensity)
- TRAPPC5 (trafficking protein particle complex subunit 5): (tissue enriched, 22742865.8 Intensity)
- FBP1: (group enriched, 316385120.9 Intensity)
- CHAC2: (group enriched, 348639.3 Intensity)
- APBB1: (group enriched, 1935168.1 Intensity)
- TAOK1: (group enriched, 8825366.3 Intensity)
- JCHAIN: (tissue enhanced, 751878530.6 Intensity)
- LRRC25: (tissue enhanced, 9153954.4 Intensity)
- ECT2: (tissue enriched, 20968.8 Intensity)
- CST6: (group enriched, 79188014.2 Intensity)
- BRD4: (tissue enhanced, 31017664.6 Intensity)
- FSD1L (fibronectin type III and SPRY domain containing 1 like): (group enriched, 10844250.5 Intensity)
- GAN: (group enriched, 8004750.2 Intensity)
- ITPKB: (tissue enhanced, 1583920.7 Intensity)
- CCDC89: (group enriched, 1651479.2 Intensity)
- SMG1: (group enriched, 1397315.2 Intensity)
- GPRIN2: (tissue enriched, 3508150.6 Intensity)
- RRM1: (group enriched, 4771877.8 Intensity)
- CYLC1: (tissue enriched, 18611507.9 Intensity)
- EFEMP2: (tissue enhanced, 193754805.6 Intensity)
- NPC1L1: (tissue enriched, 102104.2 Intensity)
- CORO2A: (group enriched, 3615592.6 Intensity)
- NR2F2 (nuclear receptor subfamily 2 group F member 2): (group enriched, 1150142.3 Intensity)
- NSMAF: (tissue enriched, 3914841.9 Intensity)
- KANK4: (group enriched, 8372455.2 Intensity)
- PRPF38A: (group enriched, 2056588.4 Intensity)
- RGSL1: (tissue enriched, 26588.1 Intensity)
- NOL6: (tissue enriched, 5387498.9 Intensity)
- BLTP1 (bridge-like lipid transfer protein family member 1): (group enriched, 3060288.4 Intensity)
- GNL3L: (tissue enhanced, 52948.0 Intensity)
- SPINDOC: (tissue enriched, 457211.1 Intensity)
- STK11 (serine/threonine kinase 11): (group enriched, 724334.3 Intensity)
- CCM2: (tissue enhanced, 2095631.6 Intensity)
- STAC3 (SH3 and cysteine rich domain 3): (group enriched, 6305984.5 Intensity)
- RPS19BP1: (group enriched, 55075.6 Intensity)
- DNAJC1: (group enriched, 10540058.9 Intensity)
- UGT2B17: (tissue enriched, 46600964.5 Intensity)
- CEP120: (tissue enhanced, 2908539.5 Intensity)
- PRICKLE2: (tissue enhanced, 580713.7 Intensity)
- OSBPL10: (group enriched, 12455419.6 Intensity)
- DDA1: (group enriched, 119671331.8 Intensity)
- AGAP1: (group enriched, 711413.3 Intensity)
- TSPAN6 (tetraspanin 6): (tissue enriched, 239435.6 Intensity)
- MYBPC3: (group enriched, 599215901.7 Intensity)
- RASSF3: (tissue enriched, 330417.6 Intensity)
- CDH17: (tissue enriched, 286334198.1 Intensity)
- LRATD2: (group enriched, 2127409.4 Intensity)
- CBX7: (tissue enhanced, 6089604.8 Intensity)
- ZEB1: (tissue enriched, 36132.9 Intensity)
- SIDT2: (tissue enhanced, 6161693.9 Intensity)
- KCTD18 (potassium channel tetramerization domain containing 18): (tissue enhanced, 325976.9 Intensity)
- TMCC1 (transmembrane and coiled-coil domain family 1): (group enriched, 1035645.9 Intensity)
- CLDN15: (tissue enriched, 56582.6 Intensity)
- C14orf93: (tissue enhanced, 246556.8 Intensity)
- NQO1: (tissue enhanced, 11108310.3 Intensity)
- ADGRG3: (group enriched, 1266957.9 Intensity)
- KIAA1671: (group enriched, 4077805.8 Intensity)
- ASPM: (tissue enhanced, 3051658.4 Intensity)
- GNG8 (G protein subunit gamma 8): (group enriched, 2378676.6 Intensity)
- RTKN: (tissue enriched, 484479.1 Intensity)
- SRBD1: (tissue enhanced, 1358316.7 Intensity)
- DNASE1: (tissue enhanced, 999263.8 Intensity)
- GALNT3: (group enriched, 43437230.0 Intensity)
- CALD1: (tissue enhanced, 1976809473.5 Intensity)
- MPP7: (tissue enriched, 17997354.7 Intensity)
- TACO1: (tissue enhanced, 18261903.4 Intensity)
- HNF4G: (tissue enriched, 398175.7 Intensity)
- HSD17B2: (group enriched, 10995630.8 Intensity)
- TFE3: (tissue enhanced, 299067.2 Intensity)
- TIGD2: (group enriched, 673704.7 Intensity)
- KRTAP19-2 (keratin associated protein 19-2): (tissue enriched, 387206.0 Intensity)
- B3GNT3 (UDP-GlcNAc:betaGal beta-1,3-N-acetylglucosaminyltransferase 3): (group enriched, 1389305.4 Intensity)
- KCTD20: (tissue enriched, 21571.9 Intensity)
- DDB2: (tissue enriched, 9059609.2 Intensity)
- SLC40A1 (solute carrier family 40 member 1): (group enriched, 1378788.2 Intensity)
- FOXO1: (tissue enhanced, 707114.3 Intensity)
- SLC25A18: (tissue enriched, 33622246.8 Intensity)
- CNTLN: (group enriched, 3902118.3 Intensity)
- C16orf89 (chromosome 16 open reading frame 89): (tissue enriched, 5520948.9 Intensity)
- KPTN: (tissue enhanced, 3165658.4 Intensity)
- ARHGEF16: (tissue enhanced, 8179531.7 Intensity)
- SPINT1: (tissue enhanced, 2491553.4 Intensity)
- RBP2 (retinol binding protein 2): (tissue enriched, 583271365.8 Intensity)
- ACE (angiotensin I converting enzyme): (tissue enhanced, 332703328.4 Intensity)
- GAL: (group enriched, 8514399.7 Intensity)
- MRPL27 (mitochondrial ribosomal protein L27): (group enriched, 2535096.0 Intensity)
- GALNT8: (tissue enriched, 19915.7 Intensity)
- GZMM: (group enriched, 856351.5 Intensity)
- SLC39A4: (tissue enriched, 55880.7 Intensity)
- HJURP: (tissue enhanced, 3122355.3 Intensity)
- NOS1: (group enriched, 4435461.7 Intensity)
- MID1: (tissue enriched, 7638825.1 Intensity)
- ASF1A: (tissue enhanced, 2300997.9 Intensity)
- C1orf21: (group enriched, 21596.6 Intensity)
- STN1: (group enriched, 380045.0 Intensity)
- AVEN: (tissue enhanced, 1549650.3 Intensity)
- IGHV1-46: (tissue enhanced, 931145.5 Intensity)
- MFSD6: (tissue enhanced, 669101.5 Intensity)
- KRT36: (tissue enriched, 246742.5 Intensity)
- SI: (tissue enriched, 672599372.9 Intensity)
- CD6: (group enriched, 163534.0 Intensity)
- GNL2: (tissue enhanced, 586825.4 Intensity)
- UIMC1: (group enriched, 409743.7 Intensity)
- TSPYL5: (tissue enhanced, 705214.2 Intensity)
- NTMT2: (tissue enriched, 148566.3 Intensity)
- AHR: (group enriched, 1658567.6 Intensity)
- ADA: (tissue enriched, 410509839.0 Intensity)
- ZNF772: (group enriched, 665218.3 Intensity)
- REL: (group enriched, 2538134.5 Intensity)
- POLR3E: (tissue enriched, 5634630.3 Intensity)
- ABCC10: (group enriched, 1217.9 Intensity)
- RALGAPB: (tissue enriched, 37443788.3 Intensity)
- TCEA3: (group enriched, 2547806.2 Intensity)
- IL37: (tissue enriched, 28618938.5 Intensity)
- BPIFA1: (tissue enhanced, 160643306.5 Intensity)
- TSPAN8: (group enriched, 20561122.9 Intensity)
- CEACAM5: (group enriched, 49432922.2 Intensity)
- ZNHIT2: (group enriched, 11003.1 Intensity)
- SLC25A41: (tissue enriched, 35120.4 Intensity)
- NDUFAF1: (tissue enhanced, 1514276.2 Intensity)
- ATP1B3: (tissue enhanced, 151611124.0 Intensity)
- PHF11: (group enriched, 85243.8 Intensity)
- RECK: (group enriched, 2536748.2 Intensity)
- TMEM119: (tissue enhanced, 3214696.4 Intensity)
- BCL2L15: (group enriched, 4358691.8 Intensity)
- TMCC3: (tissue enhanced, 1899168.4 Intensity)
- SPECC1: (group enriched, 4940501.6 Intensity)
- TMEM186: (group enriched, 78491.6 Intensity)
- IGKV1D-16: (tissue enhanced, 24180.3 Intensity)
- KCNA3: (group enriched, 1708100.0 Intensity)
- DCDC1: (tissue enriched, 518166.0 Intensity)
- KBTBD2: (group enriched, 5154176.0 Intensity)
- LIMS2: (group enriched, 1150004.5 Intensity)
- HMCES: (tissue enhanced, 934614.5 Intensity)
- HLA-DPB1: (group enriched, 127031096.3 Intensity)
- ARG2: (group enriched, 4183840.5 Intensity)
- POLR3B: (tissue enriched, 11895465.4 Intensity)
- EP400: (tissue enhanced, 6934620.4 Intensity)
- SEC24A: (tissue enriched, 143712360.2 Intensity)
- DYM: (group enriched, 3980520.7 Intensity)
- PRXL2A: (group enriched, 12048230.2 Intensity)
- PFKFB4: (tissue enriched, 3869851.3 Intensity)
- KMT5C: (tissue enriched, 852443.4 Intensity)
- MOB3A: (tissue enhanced, 3177284.4 Intensity)
- FABP4: (group enriched, 624889636.1 Intensity)
- MIS18BP1: (group enriched, 108794.9 Intensity)
- GUCA2A: (group enriched, 1062177.9 Intensity)
- RNF114: (tissue enhanced, 7483808.4 Intensity)
- BMP2: (tissue enriched, 33793.8 Intensity)
- UGT2A2: (tissue enriched, 1829.4 Intensity)
- NOSTRIN: (tissue enhanced, 5315124.4 Intensity)
- ENTPD4: (group enriched, 570985.2 Intensity)
- POLRMT: (tissue enriched, 150380.3 Intensity)
- FOXP1 (forkhead box P1): (group enriched, 546798.5 Intensity)
- MRPL22: (tissue enhanced, 987713.5 Intensity)
- S100A7A: (tissue enriched, 21393485.0 Intensity)
- COXFA4L3: (tissue enriched, 550263.2 Intensity)
- SUPT16H: (tissue enhanced, 18237865.4 Intensity)
- LDLR: (group enriched, 2193197.9 Intensity)
- SLC46A3: (group enriched, 1294064.1 Intensity)
- TMED3: (group enriched, 7005870.7 Intensity)
- TBCD: (tissue enhanced, 8582526.8 Intensity)
- IFT122: (tissue enhanced, 4132905.3 Intensity)
- DCLK2 (doublecortin like kinase 2): (tissue enhanced, 12847596.6 Intensity)
- SLC9D1: (group enriched, 2592699.5 Intensity)
- PZP: (tissue enriched, 6320874.2 Intensity)
- MRFAP1: (tissue enhanced, 1447412.7 Intensity)
- PARP8: (tissue enriched, 1522969.7 Intensity)
- CCP110: (group enriched, 123898.5 Intensity)
- PHACTR2 (phosphatase and actin regulator 2): (group enriched, 2174805.2 Intensity)
- CPLANE1: (group enriched, 509230.0 Intensity)
- NEIL2: (group enriched, 290851.3 Intensity)
- PLIN1: (group enriched, 121234296.7 Intensity)
- FLYWCH1: (tissue enriched, 10902700.0 Intensity)
- PRL: (tissue enriched, 38001310.2 Intensity)
- CHST5: (tissue enriched, 463933.5 Intensity)
- CSPG4: (group enriched, 163347533.0 Intensity)
- TCIRG1: (tissue enhanced, 19705063.0 Intensity)
- UBXN2B: (group enriched, 437991.9 Intensity)
- ARHGEF25: (group enriched, 555827.8 Intensity)
- ZBTB20: (tissue enhanced, 1394301.8 Intensity)
- IGFBP3: (group enriched, 2361028.5 Intensity)
- LYLDT1: (tissue enriched, 407855.5 Intensity)
- DCP1B: (tissue enhanced, 451831.3 Intensity)
- B3GNT9 (UDP-GlcNAc:betaGal beta-1,3-N-acetylglucosaminyltransferase 9): (group enriched, 371504.6 Intensity)
- SMTN: (tissue enhanced, 1148350606.4 Intensity)
- FMN2: (tissue enhanced, 3703586.9 Intensity)
- ANKRD23: (tissue enriched, 164880.5 Intensity)
- DIS3 (DIS3 exosome endoribonuclease and 3'-5' exoribonuclease): (group enriched, 8704225.1 Intensity)
- FAABTP: (group enriched, 2658949.8 Intensity)
- ZC3H12B: (tissue enriched, 20565600.0 Intensity)
- MTMR3 (myotubularin related protein 3): (tissue enhanced, 2584532.1 Intensity)
- PON3 (paraoxonase 3): (tissue enriched, 86167533.3 Intensity)
- FRA10AC1: (tissue enriched, 1730.7 Intensity)
- PDSS1: (group enriched, 1868.0 Intensity)
- RICTOR (RPTOR independent companion of MTOR complex 2): (group enriched, 9090660.9 Intensity)
- MLN: (tissue enriched, 5859796.6 Intensity)
- GTF2A1: (tissue enriched, 8413194.6 Intensity)
- ERAL1: (group enriched, 887147.4 Intensity)
- RAF1: (group enriched, 5348406.9 Intensity)
- IFT74: (group enriched, 3536299.7 Intensity)
- CD8A: (group enriched, 1270498.8 Intensity)
- PPP2CA: (tissue enhanced, 14086898.8 Intensity)
- PTGS1: (tissue enhanced, 17791328.5 Intensity)
- PRMT3: (group enriched, 127965.8 Intensity)
- CRTAP: (group enriched, 15866184.5 Intensity)
- WDR3: (group enriched, 421989.8 Intensity)
- LMBRD2: (tissue enhanced, 678298.6 Intensity)
- ASIC3: (tissue enriched, 1006056.8 Intensity)
- EBI3: (tissue enriched, 237404.8 Intensity)
- CXXC1: (tissue enhanced, 131563.7 Intensity)
- CEP192: (tissue enriched, 13760195.2 Intensity)
- SESN1: (group enriched, 1573557.5 Intensity)
- MMP7 (matrix metallopeptidase 7): (tissue enriched, 965337.4 Intensity)
- ATR (ATR checkpoint kinase): (tissue enriched, 11508.1 Intensity)
- SAP130: (group enriched, 5164503.2 Intensity)
- SIPA1: (tissue enhanced, 52120542.3 Intensity)
- CPA4: (tissue enhanced, 344455114.8 Intensity)
- MUCL1: (tissue enhanced, 1061836901.2 Intensity)
- PYCR1: (group enriched, 7162694.8 Intensity)
- TUBGCP3: (group enriched, 17460181.2 Intensity)
- SLC4A7: (tissue enriched, 6624466.9 Intensity)
- ADAP2: (group enriched, 899236.5 Intensity)
- LRRC8A: (group enriched, 3500018.9 Intensity)
- GZMA: (group enriched, 4534164.5 Intensity)
- HLA-DMB: (group enriched, 2994539.6 Intensity)
- SULT1B1: (tissue enhanced, 14042902.0 Intensity)
- MGAT4B: (tissue enriched, 740476.7 Intensity)
- PLA2G4E: (group enriched, 8051.2 Intensity)
- HPS3: (tissue enhanced, 732137.2 Intensity)
- CCL24: (tissue enriched, 465337.8 Intensity)
- PCMTD2: (tissue enriched, 1515599.7 Intensity)
- NOTCH3 (notch receptor 3): (tissue enhanced, 30712954.6 Intensity)
- SLC30A7: (tissue enhanced, 3115374.8 Intensity)
- NAV1: (group enriched, 6324517.8 Intensity)
- SLC2A10: (group enriched, 321088.4 Intensity)
- NFIX: (tissue enriched, 2201407.9 Intensity)
- FBLN7: (tissue enhanced, 10835785.0 Intensity)
- PHC3: (tissue enhanced, 3410461.4 Intensity)
- BAZ2B: (group enriched, 542157.0 Intensity)
- SGSM3: (tissue enhanced, 9051761.9 Intensity)
- ATG2A: (tissue enhanced, 3946735.2 Intensity)
- PIP5K1C: (group enriched, 11157896.6 Intensity)
- TTC39A: (tissue enriched, 2685094.8 Intensity)
- BAG2: (tissue enhanced, 124103166.4 Intensity)
- GEM: (tissue enhanced, 71330.9 Intensity)
- SYMPK: (tissue enhanced, 9630303.1 Intensity)
- MAPK13: (tissue enhanced, 5583529.4 Intensity)
- QRSL1 (glutaminyl-tRNA amidotransferase subunit QRSL1): (group enriched, 1413556.8 Intensity)
- KCTD21: (tissue enhanced, 873381.3 Intensity)
- PCP4L1: (tissue enhanced, 10500478.8 Intensity)
- AQR: (group enriched, 5715570.8 Intensity)
- EPHB2: (tissue enhanced, 7429025.7 Intensity)
- RREB1: (tissue enriched, 1046661.6 Intensity)
- ESPL1: (tissue enriched, 1417091.0 Intensity)
- FASTKD1: (group enriched, 13038.9 Intensity)
- SLC16A3: (group enriched, 358044.4 Intensity)
- VSIG10: (group enriched, 469571.7 Intensity)
- SBNO1 (strawberry notch homolog 1): (group enriched, 710645.3 Intensity)
- AZI2: (group enriched, 300980.4 Intensity)
- DNAJB5: (group enriched, 1275770.1 Intensity)
- EXT2: (group enriched, 850981.3 Intensity)
- HMG20A: (tissue enriched, 8244452.4 Intensity)
- ADIPOR1: (tissue enriched, 19428.6 Intensity)
- SMPD4: (tissue enriched, 75889777.2 Intensity)
- LYPD3: (tissue enhanced, 4701871.4 Intensity)
- N4BP2L2: (group enriched, 3643510.0 Intensity)
- GDPGP1: (group enriched, 2069107.7 Intensity)
- SHANK1: (group enriched, 40984042.1 Intensity)
- SDR9C7: (group enriched, 8241251.3 Intensity)
- KDF1: (tissue enriched, 335687.2 Intensity)
- ALDH1A1: (group enriched, 841554557.2 Intensity)
- UHRF1: (group enriched, 3352252.1 Intensity)
- LVRN: (group enriched, 20751.8 Intensity)
- MIER3: (tissue enriched, 103165.4 Intensity)
- ZDHHC6: (group enriched, 64589.0 Intensity)
- INO80C: (tissue enhanced, 1006459.2 Intensity)
- ITLN2: (tissue enriched, 128696011.0 Intensity)
- A4GNT: (tissue enriched, 225268.6 Intensity)
- PDK4: (tissue enhanced, 527674.1 Intensity)
- CDK11A: (group enriched, 887151.3 Intensity)
- TMEM181: (group enriched, 393092.7 Intensity)
- MYO1F (myosin IF): (group enriched, 13022220.2 Intensity)
- WDR48: (group enriched, 22496272.6 Intensity)
- GBP7 (guanylate binding protein 7): (tissue enriched, 23490.0 Intensity)
- ATP6V0A2: (group enriched, 3675442.8 Intensity)
- TRIM22 (tripartite motif containing 22): (tissue enhanced, 6126357.8 Intensity)
- MAN1B1: (tissue enhanced, 2595560.0 Intensity)
- PREPL: (group enriched, 2445093.1 Intensity)
- DNMT3A: (tissue enriched, 2790311.6 Intensity)
- UTP15: (tissue enhanced, 4840247.3 Intensity)
- RDH10: (tissue enhanced, 1630026.7 Intensity)
- PITPNM2: (tissue enriched, 9993139.4 Intensity)
- GTPBP4: (group enriched, 6882312.2 Intensity)
- UCK2: (tissue enhanced, 2924996.5 Intensity)
- MRTO4: (group enriched, 3183306.1 Intensity)
- SALL2: (group enriched, 6680.6 Intensity)
- GCC1: (group enriched, 3813331.2 Intensity)
- TRUB1 (TruB pseudouridine synthase family member 1): (group enriched, 2883724.7 Intensity)
- HSF1: (group enriched, 2239642.1 Intensity)
- CDHR2: (group enriched, 43200044.1 Intensity)
- PIK3C3 (phosphatidylinositol 3-kinase catalytic subunit type 3): (tissue enriched, 38501364.5 Intensity)
- FRYL: (tissue enhanced, 7193383.0 Intensity)
- C2: (tissue enhanced, 101247584.0 Intensity)
- SH3BP2: (group enriched, 1578554.6 Intensity)
- TRIM14: (group enriched, 2457965.1 Intensity)
- MLPH: (group enriched, 6292486.3 Intensity)
- CEACAM7: (tissue enriched, 3396179.6 Intensity)
- CHP2: (group enriched, 3664379.2 Intensity)
- CDK2: (group enriched, 1780759.0 Intensity)
- RCC1L: (group enriched, 4055229.4 Intensity)
- HSH2D: (group enriched, 1646450.8 Intensity)
- CPO (carboxypeptidase O): (tissue enriched, 1094108.8 Intensity)
- SAAL1: (tissue enhanced, 2586117.2 Intensity)
- GNE: (group enriched, 26318010.1 Intensity)
- PTPN9: (tissue enhanced, 3470279.1 Intensity)
- CMTM3: (group enriched, 3908093.3 Intensity)
- WFDC12: (group enriched, 77084.3 Intensity)
- SCML4: (tissue enriched, 271618.9 Intensity)
- TRIM17: (tissue enriched, 6793.4 Intensity)
- NAALADL1: (tissue enriched, 20109546.1 Intensity)
- NOC2L: (group enriched, 1826406.7 Intensity)
- TGM3: (tissue enhanced, 737261565.2 Intensity)
- IGKV1-6: (group enriched, 5025368.5 Intensity)
- MADCAM1 (mucosal vascular addressin cell adhesion molecule 1): (group enriched, 19928.7 Intensity)
- NAPEPLD: (group enriched, 606862.8 Intensity)
- DHRS13 (dehydrogenase/reductase 13): (tissue enhanced, 695707.5 Intensity)
- ENPP3: (group enriched, 5515616.6 Intensity)
- DDX59: (group enriched, 1328162.6 Intensity)
- KLK10: (tissue enhanced, 17292562.1 Intensity)
- ADGRE3: (group enriched, 93531.6 Intensity)
- ADAMTS1: (group enriched, 2097795.7 Intensity)
- PSD3: (group enriched, 21414276.0 Intensity)
- SH3RF1: (group enriched, 529168.8 Intensity)
- DDR2: (tissue enriched, 722243.7 Intensity)
- KRT84: (group enriched, 295855.4 Intensity)
- MAP3K1: (group enriched, 27262.8 Intensity)
- GALC: (group enriched, 1535644.6 Intensity)
- ZNF219: (tissue enriched, 105261.9 Intensity)
- CDK1: (group enriched, 7026052.0 Intensity)
- RASEF: (tissue enriched, 4451955.2 Intensity)
- CLDN17 (claudin 17): (tissue enriched, 7721.5 Intensity)
- RAB33B: (tissue enhanced, 3075315.3 Intensity)
- DNAJC21: (tissue enhanced, 2490092.8 Intensity)
- TM7SF2: (group enriched, 4447712.7 Intensity)
- EPS8L3: (tissue enriched, 14773391.4 Intensity)
- EBF1: (tissue enhanced, 4628556.0 Intensity)
- ARFRP1: (group enriched, 65839.9 Intensity)
- MAB21L2: (tissue enriched, 80677.7 Intensity)
- POLN (DNA polymerase nu): (tissue enriched, 58926.6 Intensity)
- PPFIA1: (tissue enhanced, 3777084.9 Intensity)
- XPNPEP1: (group enriched, 100607231.1 Intensity)
- WDR55: (tissue enhanced, 1374686.9 Intensity)
- CEP162: (group enriched, 522420.0 Intensity)
- SPINT2: (tissue enhanced, 2592963.5 Intensity)
- RMP64: (tissue enriched, 3719094.2 Intensity)
- DHRS3: (group enriched, 1568681.7 Intensity)
- OAS3: (group enriched, 31471240.5 Intensity)
- EXOSC9: (group enriched, 6745310.3 Intensity)
- ERCC2: (tissue enhanced, 2300989.3 Intensity)
- B3GAT1: (group enriched, 20768.1 Intensity)
- MYL10: (group enriched, 176468.3 Intensity)
- METTL16: (tissue enhanced, 423189.3 Intensity)
- MOV10: (tissue enriched, 68887179.7 Intensity)
- PTPRH: (tissue enriched, 2430328.4 Intensity)
- APBB1IP: (group enriched, 5642369.1 Intensity)
- PCDHGA3 (protocadherin gamma subfamily A, 3): (group enriched, 891704.6 Intensity)
- PCDHGB7: (tissue enriched, 623249.0 Intensity)
- HOOK2: (tissue enriched, 4288778.8 Intensity)
- HMCN2 (hemicentin 2): (tissue enhanced, 15845491.4 Intensity)
- ANXA13: (tissue enriched, 112391320.0 Intensity)
- PRG2: (group enriched, 131156684.3 Intensity)
- CDK18: (group enriched, 3432557.7 Intensity)
- DNAJB12: (tissue enhanced, 8526146.6 Intensity)
- NFATC2IP: (group enriched, 2717432.9 Intensity)
- PLEKHH1: (group enriched, 6908925.4 Intensity)
- NOP2: (tissue enriched, 54915882.3 Intensity)
- MTHFD2: (group enriched, 6893927.6 Intensity)
- DES: (tissue enhanced, 7081688664.4 Intensity)
- RIF1: (group enriched, 5125050.2 Intensity)
- ANKS1A: (tissue enriched, 44000077.7 Intensity)
- ZNF512: (tissue enriched, 18224839.0 Intensity)
- FIG4: (group enriched, 1446404.1 Intensity)
- MCAM: (tissue enhanced, 221882992.2 Intensity)
- FNDC3B: (tissue enhanced, 12088119.9 Intensity)
- AKAP9 (A-kinase anchoring protein 9): (tissue enriched, 47724684.5 Intensity)
- RNF4: (tissue enriched, 1599924.5 Intensity)
- PNMA1: (group enriched, 2013873.3 Intensity)
- SPON2: (group enriched, 205263.0 Intensity)
- FASTKD2: (group enriched, 3086614.0 Intensity)
- ZFAND1: (group enriched, 220660.1 Intensity)
- SEMA6D: (tissue enriched, 1389110.4 Intensity)
- APOL3: (tissue enriched, 10857232.7 Intensity)
- CSTA: (tissue enhanced, 12706682949.0 Intensity)
- YEATS4: (group enriched, 966446.8 Intensity)
- TYSND1: (tissue enriched, 383507.2 Intensity)
- SPATS2: (tissue enriched, 4562756.1 Intensity)
- FBXO6: (tissue enriched, 2397360.5 Intensity)
- CGREF1: (group enriched, 11674780.1 Intensity)
- B3GNT6: (group enriched, 267837.4 Intensity)
- FPGS: (group enriched, 242733.7 Intensity)
- FAM234A: (tissue enhanced, 8646990.5 Intensity)
- DAPK2: (tissue enhanced, 2826345.8 Intensity)
- MMP3: (tissue enriched, 7841.7 Intensity)
- STXBP4: (group enriched, 9857.3 Intensity)
- TMF1: (tissue enriched, 35207114.0 Intensity)
- CDCP1: (group enriched, 871784.9 Intensity)
- CCDC102B: (group enriched, 3086923.9 Intensity)
- S100A14: (group enriched, 17432468.5 Intensity)
- CX3CL1: (group enriched, 25484.7 Intensity)
- DHFR: (group enriched, 5613307.5 Intensity)
- CDC40 (cell division cycle 40): (tissue enhanced, 10289860.1 Intensity)
- F3: (group enriched, 9643792.6 Intensity)
- PMF1: (tissue enhanced, 9647481.0 Intensity)
- SULF1: (tissue enriched, 381676.2 Intensity)
- PRIM2: (group enriched, 1066336.4 Intensity)
- ADGRG7: (tissue enriched, 1417451.5 Intensity)
- NKAP: (group enriched, 367047.4 Intensity)
- CLCA1: (tissue enriched, 1201577843.6 Intensity)
- A2ML1: (tissue enhanced, 62251260.4 Intensity)
- B3GALT5 (beta-1,3-galactosyltransferase 5): (group enriched, 195130.7 Intensity)
- NOL4: (group enriched, 288161.4 Intensity)
- ANPEP: (tissue enhanced, 473504322.8 Intensity)
- ARMC3: (group enriched, 2305237.7 Intensity)
- CFTR: (group enriched, 2748424.0 Intensity)
- ASF1B: (tissue enriched, 7751332.7 Intensity)
- HRNR: (tissue enhanced, 1968999031.5 Intensity)
- LPIN3: (group enriched, 234626.3 Intensity)
- COL9A3: (tissue enriched, 575126.8 Intensity)
- LFNG: (tissue enriched, 4395096.1 Intensity)
- ITLN1: (tissue enriched, 584136853.8 Intensity)
- PGAP2: (tissue enriched, 98259.4 Intensity)
- INTS6: (tissue enhanced, 828175.5 Intensity)
- PGGT1B: (group enriched, 4047087.5 Intensity)
- SLC44A4: (group enriched, 764844.3 Intensity)
- LYPD2 (LY6/PLAUR domain containing 2): (tissue enhanced, 7051971.7 Intensity)
- FLNA: (tissue enhanced, 14519381239.4 Intensity)
- YY2: (tissue enriched, 10455.9 Intensity)
- TRIM16 (tripartite motif containing 16): (group enriched, 182035.2 Intensity)
- LY75: (group enriched, 6078853.6 Intensity)
- DNAAF5: (tissue enhanced, 6292086.1 Intensity)
- AACS: (group enriched, 26470174.0 Intensity)
- SCYL3: (tissue enhanced, 2261234.4 Intensity)
- STARD7: (tissue enhanced, 837592.2 Intensity)
- GPA33: (group enriched, 3797648.3 Intensity)
- BAZ1B: (tissue enhanced, 8870514.3 Intensity)
- ITGA9: (tissue enhanced, 5014756.4 Intensity)

Gene class: Elevated expression in intestine (tissue (protein))
